# Thiamine-responsive megaloblastic anemia syndrome ORPHA:49827

Organism: Homo sapiens
Source: Enrichr library Orphanet Augmented 2021
Set type: genes associated with a disease
Resource: http://www.orphadata.org/

Genes (101):
ABCD3, ACSL3, AKAP1, ARL5B, ATL2, ATP13A3, BOD1, CANX, CCDC47, CCT2, CCT6A, CD276, CLDN12, CTNNB1, DARS2, DESI2, DHCR24, DLAT, DLD, DNAJC25, ENTPD7, ERI2, ERRFI1, ETF1, FBXO28,
FEM1B, FH, FZD6, FZD7, GCSH, GFM2, GGH, GLO1, GNL3, GNPNAT1, GPAM, GTF3C4, HIBADH, HSPA9, HSPD1, IARS1, IARS2, IGSF3, IPO7, ITGAV, JADE3, KCTD3, LARP4, LGR4, LRPPRC,
LRRC42, MAP4K3, MAPK6, MBTPS2, MIER3, MORF4L2, MRPL19, MTFR1, MTX2, NARS2, NDFIP2, NUDCD1, NUDT12, OCRL, PACSIN3, PAIP1, PDHX, PHKA1, PIP5K1A, POGLUT2, PRDX4, PRKCI, RAD23B, RRN3, RYK,
SCD, SELENOI, SLC19A2, SLC25A13, SLC38A2, SLC39A14, SLC39A6, SLC7A2, SOCS6, TBCE, TEAD1, TEAD3, TEAD4, TFB2M, THAP9, TIGD2, TMEM237, TOMM70, TRIM45, TRUB1, TSLIG3A, TWF1, UAP1, VDAC1, WASL,
ZNF670
